Cell type: Oligodendrocyte, Kidney
Species: Mus musculus
Database: CellMarker 2.0
Cell Ontology: CL:0000128
Papers: Generation and characterisation of Friedreich ataxia YG8R mouse fibroblast and neural stem cell models. PloS one 2014 (PMID 24586819)
Tissue: Kidney
Condition: normal

Marker genes (1):
- Galc (galactosylceramidase): experiment (PMID 24586819)
